developmental and epileptic encephalopathy 120
Rattus norvegicus, Rat Genome Database disease ontology annotations

A developmental and epileptic encephalopathy that is characterized by severe infantile epilepsy, developmental delay, and intellectual disability and that has material basis in heterozygous mutation in the BAIAP2 gene on chromosome 17q25.

Identifier: DOID:0051089
Synonyms: DEE120
Parent terms: is a autosomal dominant disease; is a developmental and epileptic encephalopathy
Evidence codes: ISO sequence orthology

Genes annotated directly (1):
- Baiap2 (BAR/IMD domain containing adaptor protein 2): ISO from ClinVar; ISO from OMIM
